Compound: lamotrigine
Species: Homo sapiens
Database: DSigDB
Evidence: text mining of abstracts

Genes named with it (16):
- CDT1 (chromatin licensing and DNA replication factor 1): PMID 22972536, 22972536, 23741405, 20080116, 20080116, 23588114
- TNFRSF14 (TNF receptor superfamily member 14): PMID 20304367, 20648919, 20712131, 24888248, 22240084, 20621163
- SLC25A20 (solute carrier family 25 member 20): PMID 19776733, 21463147, 21336651, 23772876, 19400980, 23750799
- CYREN (cell cycle regulator of NHEJ): PMID 22983242, 23153719, 20402743, 24205694, 24045571, 21493636
- MTR (5-methyltetrahydrofolate-homocysteine methyltransferase): PMID 22846148, 21863390, 20621711, 25100809, 21093543, 20298965
- SLC6A3 (solute carrier family 6 member 3): PMID 24967313, 22101355, 23086022, 23086022, 24211652, 24211652
- DDR2 (discoidin domain receptor tyrosine kinase 2): PMID 23334074, 21769750, 21274825, 22351381, 24343841, 23529869
- GYPE (glycophorin E (MNS blood group)): PMID 21487055, 21601426, 20692811, 20007295, 21302032, 21302032
- POMC (proopiomelanocortin): PMID 21947356, 20666130, 24571117, 24504827, 24211652, 21496598
- CYGB (cytoglobin): PMID 23865846, 22650166, 21635243, 21098752, 23942540, 24365988
- UGT2B7 (UDP glucuronosyltransferase family 2 member B7): PMID 21557672, 23263737, 20216122, 24365988, 20713656
- CYP2C8 (cytochrome P450 family 2 subfamily C member 8): PMID 21557672, 21557672, 24365988, 20485159, 22938167, 22422635
- BBS9 (Bardet-Biedl syndrome 9): PMID 20390433, 23474834, 23507454, 21840666, 19927045
- BDNF-AS (BDNF antisense RNA): PMID 20123938, 22306746, 20846461, 22033393, 22033393, 19394173
- INS (insulin): PMID 24897291, 21306565, 23692434, 25080918, 23830818, 20235791
- NACC1 (nucleus accumbens associated 1): PMID 21453355, 20643904, 23810807, 22240828, 23182886, 24168886
